# PMC9388621-41598 2022 17111 MOESM5 ESM.xlsx-UP UniqueM4 1-Symbol

Organism: Homo sapiens
Source: Enrichr library Rummagene signatures
Set type: gene sets mined from supplementary tables of open-access papers
Resource: https://rummagene.com/

Labelled up (229):
AATF ADAM9 ADORA2A AFAP1 AOPEP APOL1 APOL2 APOL3 APOL4 APOO ARHGAP27 ARL1 BMP1 C1QTNF3 CALU CANT1 CASS4 CBFB CCL18 CCL3 CCL3L1 CCL3L3 CCL5 CCN4 CD27
CD300A CDC6 CDH11 CDYL2 CENPH CENPP CENPT CHAF1B CHRNA3 CLDN15 CNKSR1 COL11A1 COL5A1 CP CPSF6 CSK CTSL CTSV CTSZ CXCR1 CYTH4 DDX19B DENND3 DHCR7 DKKL1
DNAJA1 DNASE1L3 DOCK4 DPP3 DSE EAF2 EFR3B EHD3 EIF4EBP1 EMD ENTPD3 EPDR1 EPGN ETS1 FABP7 FAM131C FAM229A FAS FBXW2 FEN1 FERMT3 FLNB FOSB FOXP4 FUNDC1
GAREM1 GGCX GJC1 GLIPR1 GMFB GNAI1 GNAI3 GPCPD1 GPR171 GPR18 GRK6 GRWD1 GSTO1 HAUS1 HAUS7 HCCS HIVEP3 HSP90B1 HSP90B2P HTR2A HYOU1 IGSF6 IL17F IL23A IL2RG
INPP5A IRAK1 ITGB1 KCNT1 KDELR3 KDR LAPTM5 LARP4B LETM1 LIPG LRRC8C MAP3K7CL MAP3K8 MAPK8IP1 MASP1 MAST2 MCM6 MEOX1 MIEN1 MMACHC MOB3A MRPL12 MRPS10 MTCL1 MX1
MX2 MYBBP1A MYBPH MZB1 NANP NCAPD2 NCBP2 NCBP2L NEIL3 NFE2 NKAIN1 NOS2 NOS3 NRG1 NUP160 NUS1 OLFML2B PARP14 PARPBP PARVA PAX3 PCGF3 PDLIM1 PDXK PFKFB2
PFKFB3 PIMREG PKP2 PLD2 PLSCR3 POLD1 POLR3B PRAG1 PREX1 PRKCD PRRC1 PSTK PTPRE PXDN RAB27B RAB31 RAB7A RCC1 RECQL4 RFK RHNO1 RIPK3 RNASET2 RNF24 RSL1D1
SBNO2 SEC23B SELP SERPINH1 SFRP2 SFRP4 SGMS2 SLC20A1 SLC2A14 SLC2A3 SLC2A6 SLC39A14 SLC9A1 SMTN SPON2 SPX SRA1 STAM STC1 STC2 STK17B SULF1 SYTL2 TBC1D2 TCEAL8
TIMM8A TIMM9 TINAGL1 TMED10 TMEM119 TMEM126B TMEM156 TMEM98 TNC TNFSF18 TOP1 TRA2B TRAPPC9 TREM1 TRIB3 TRIM6 TSPAN9 TSSK3 TTI2 UBE2E1 UPRT USP18 USP35 USP41P VCAM1
VCAN VEGFC VOPP1 WDHD1

Study: PMC9388621
